# HBP1 (HMG-box transcription factor 1)

Organism: Homo sapiens
Source: ChEA3 tissue library, ovary
Content: genes co-expressed with the factor in samples of this tissue

Co-expressed genes (300):
CAPZA2 ARPC5 TMEM59 MAGT1 KLHL24 PCNP TMEM106B RBBP4 SLC35A5 MFN1 TMEM50B PPP1CB SDHAF4 MRPL42 OMA1 PCMTD1 CXADR FRMD4B TIA1 MIER1 NDUFB1 SINHCAF MAT2B BKGD YIPF4
DCUN1D1 STK17B ZBTB44 SKIL NDUFB5 FPGT PCMTD2 ZNF322 LAMP2 ZNF148 ZNF627 ZNF250 LMBRD1 NCK1 ARL6IP5 SELENOF IFNGR2 MAGED2 FAM204A PEX13 ATL2 LIN7C GSTK1 ZNF506 TMEM230
TANK SYPL1 THAP5 FBXL5 MYNN AHR TOR1AIP2 ZBTB41 SLC25A40 ENPP4 ZNF626 ASAH1 MOB1A NRSN1 ATRAID YPEL5 CREBRF CDC42 NNT ARMC10 BPNT1 SEC22A SLPI TMED10 CLDN12
ALG10B DNAJB9 TBL1XR1 KANSL1L ANAPC16 AFTPH TES SRP9 KRIT1 ZNF680 PIGC SH3YL1 ATP6AP2 SELENOP SLC30A6 CREB1 ZNF124 PLCG2 GPBP1L1 SLC30A7 DPY19L4 ATP6V1A B3GNT2 LAMTOR3 RO60
PATJ GLRX5 PPEF2 SPCS1 CD46 SLC33A1 TSC22D1 PNRC1 TMEM33 TSPAN6 TMEM67 SMU1 STAG2 COXFA4 B2M MTND2P20 ZNF800 RNF13 AC005086.3 STK38L CEP70 NDUFA5 MTCYBP15 SERP1 AP5M1
TMEM267 SENP7 MARCHF7 ADD3 RIMBP3 IFNGR1 ING4 MORC3 KATNBL1 CACUL1 CTB-159G17.4 GLUL PRKCI KRCC1 SDHAF3 NAALADL2 ZNF451 CD9 ORC5 LRRC75A KIAA1328 ZNF644 XIAP ABI1 TMEM219
ZNF420 THNSL1 PSME1 RICTOR NIPSNAP2 NDUFA9 RPS11 CMTM6 MOSPD2 FNIP1 SACK1A NMI POT1 TM9SF2 TSPAN31 C5orf15 SDHD COP1 TMEM165 MTND5P23 TNFSF10 CRIPT SMIM14 ZMYM6 ZNF681
GTPBP10 STMP1 PPCS PMPCB IGHVII-30-43 ZNF791 ATP6V0B FBXL3 PPP4R2 PABPC1P12 PPM1A NAB1 ELMOD2 HIPK3 STEAP2 SPAST TSTD1 ATP5PB FUNDC2 PLSCR1 GBP4 NDUFS1 VPS50 COX5B ABHD16A
SUB1 GOLM2 ZNF254 ZMPSTE24 CREB3L4 GGPS1 BLOC1S6 ATP6V1G1 DSG2 GATAD1 RPS27 NSL1 ZNF252P PPA1 TMED2 RASSF9 CALM2 CTNNB1 EXOC4 ZNF708 DOK5 RSBN1L ACTR3BP2 NUPR1 MTERF1
FASTKD2 RPL18A CARF CEPT1 PEX2 SCAI ZNF701 PARP9 ADAM17 ZNF737 CLN5 SFT2D2 TMEM14C BROX DIPK2A ZNF394 MTND5P29 GALNT3 ATP5MF CP TMEM14B ZNF623 ZNF93 GABPA AIG1
ATP5F1C CCNT2 ENPP5 MBOAT1 HIGD1A ZNF260 WASL H3-3A CHODL TRUB1 MTCO1P49 HLA-DRA SPTLC3 TP53INP1 PPP1R9A COMMD3 RP11-68D16.2 SMAD2 RPS7 RPS14 ZNF709 MOB4 SUGT1 OST4 TBC1D15
TMBIM4 CD164 GORAB EPC1 ITGB8 MTND2P33 MTND2P18 SOD2 SMIM30 SELENOW SMIM22 PSME2 IRF2BP2 SP3 FAM8A1 EIF4E3 EDEM2 RP11-255H23.2 RP11-59E19.3 BMPR1A RIMBP3C RPS3A SCOC GSX1 OXR1
